PD148414
Homo sapiens, Probes & Drugs

Targets (16):
- GAA (alpha glucosidase): biochemical pActivity 5.8
- APAF1 (apoptotic peptidase activating factor 1): biochemical pActivity 4.46
- TGR: biochemical pActivity 5.0
- CASP1 (caspase 1): biochemical pActivity 5.1
- CASP7 (caspase 7): biochemical pActivity 5.1
- FFP: biochemical pActivity 7.15
- GLF: biochemical pActivity 6.45
- MAPT (microtubule associated protein tau): biochemical pActivity 4.53
- KMT2A (lysine methyltransferase 2A): biochemical pActivity 5.05
- FBXO3 (F-box protein 3): biochemical pActivity 6.65
- USP2 (ubiquitin specific peptidase 2): biochemical pActivity 5.15
- ALDH1A1 (aldehyde dehydrogenase 1 family member A1): biochemical pActivity 4.9
- THRB (thyroid hormone receptor beta): biochemical pActivity 4.32
- BRCA1 (BRCA1 DNA repair associated): biochemical pActivity 5.4
- MEN1 (menin 1): biochemical pActivity 5.05
- KDM4E (lysine demethylase 4E): biochemical pActivity 5.85
